# GRA Ex-25

Organism: Homo sapiens
Source: Probes & Drugs

Targets (12):
- GIPR (gastric inhibitory polypeptide receptor): cellular pActivity 5.89
- ADCY6 (adenylate cyclase 6): biochemical pActivity 6.59
- ADCY5 (adenylate cyclase 5): biochemical pActivity 6.59
- GCGR (glucagon receptor): biochemical pActivity 7.2; cellular pActivity 7.26
- ADCY3 (adenylate cyclase 3): biochemical pActivity 6.59
- ADCY7 (adenylate cyclase 7): biochemical pActivity 6.59
- ADCY9 (adenylate cyclase 9): biochemical pActivity 6.59
- ADCY4 (adenylate cyclase 4): biochemical pActivity 6.59
- ADCY1 (adenylate cyclase 1): biochemical pActivity 6.59
- ADCY2 (adenylate cyclase 2): biochemical pActivity 6.59
- GLP1R (glucagon like peptide 1 receptor): biochemical pActivity 6.0
- ADCY8 (adenylate cyclase 8): biochemical pActivity 6.59
